# microtubule organizing center (GO:0005815)

Organism: Caenorhabditis elegans
Source: WormEnrichr library Coexpression Predicted GO Cellular Component 2018
Set type: genes predicted for the term from their co-expression with genes already linked to it

Genes (33):
lag-1, wago-1, ulp-2, sup-17, glp-1, orc-1, gld-3, hsr-9, fsn-1, deps-1, icp-1, ztf-8, mex-5, cyk-4, scc-1, pig-1, dscc-1, wee-1.3, npp-10, sumv-1, ani-1, isw-1, meg-1, mre-11, plk-1,
lex-1, mex-1, spn-4, nasp-2, rcor-1, meg-2, mes-4, tbp-1
